Organism: Homo sapiens
Source: miEAA, miRTarBase mature

microRNAs (95):
- hsa-let-7a-5p
- hsa-let-7b-5p
- hsa-let-7c-5p
- hsa-let-7d-5p
- hsa-let-7e-5p
- hsa-let-7f-5p
- hsa-let-7g-5p
- hsa-let-7i-5p
- hsa-miR-1-3p
- hsa-miR-125a-5p
- hsa-miR-125b-5p
- hsa-miR-1294
- hsa-miR-142-3p
- hsa-miR-187-5p
- hsa-miR-188-5p
- hsa-miR-202-3p
- hsa-miR-206
- hsa-miR-224-5p
- hsa-miR-2467-5p
- hsa-miR-302b-5p
- hsa-miR-302d-5p
- hsa-miR-30b-5p
- hsa-miR-3120-3p
- hsa-miR-3140-5p
- hsa-miR-3188
- hsa-miR-320a-3p
- hsa-miR-320b
- hsa-miR-329-5p
- hsa-miR-345-3p
- hsa-miR-3622b-5p
- hsa-miR-3658
- hsa-miR-3667-5p
- hsa-miR-377-5p
- hsa-miR-3927-3p
- hsa-miR-3975
- hsa-miR-4263
- hsa-miR-4316
- hsa-miR-4319
- hsa-miR-4457
- hsa-miR-4458
- hsa-miR-4477b
- hsa-miR-4500
- hsa-miR-4650-3p
- hsa-miR-4680-3p
- hsa-miR-4703-3p
- hsa-miR-4719
- hsa-miR-4732-3p
- hsa-miR-4744
- hsa-miR-4760-3p
- hsa-miR-485-5p
- hsa-miR-507
- hsa-miR-5197-3p
- hsa-miR-545-3p
- hsa-miR-548a-5p
- hsa-miR-548ab
- hsa-miR-548ad-5p
- hsa-miR-548ae-5p
- hsa-miR-548ak
- hsa-miR-548am-5p
- hsa-miR-548ap-5p
- hsa-miR-548aq-5p
- hsa-miR-548ar-5p
- hsa-miR-548as-5p
- hsa-miR-548au-5p
- hsa-miR-548ay-5p
- hsa-miR-548b-5p
- hsa-miR-548bb-5p
- hsa-miR-548c-5p
- hsa-miR-548d-5p
- hsa-miR-548h-5p
- hsa-miR-548i
- hsa-miR-548j-5p
- hsa-miR-548o-5p
- hsa-miR-548u
- hsa-miR-548w
- hsa-miR-548y
- hsa-miR-557
- hsa-miR-5585-5p
- hsa-miR-559
- hsa-miR-5693
- hsa-miR-576-5p
- hsa-miR-6086
- hsa-miR-613
- hsa-miR-655-5p
- hsa-miR-670-5p
- hsa-miR-6716-5p
- hsa-miR-676-5p
- hsa-miR-6783-5p
- hsa-miR-6831-5p
- hsa-miR-6866-3p
- hsa-miR-6884-5p
- hsa-miR-7161-5p
- hsa-miR-7856-5p
- hsa-miR-8066
- hsa-miR-98-5p

microRNA set: CLDN12
